microRNA set: RP4-583P15.10
Species: Homo sapiens
Database: miEAA, NPInter mature

microRNAs (3):
hsa-miR-328-3p hsa-miR-331-3p hsa-miR-339-5p
